Gata1 (GATA binding protein 1)
Mus musculus, TFLink, small-scale evidence

Targets (17):
- Pf4 (platelet factor 4): chromatin immunoprecipitation assay, inferred by curator [GTRD, TRRUST]; PMID 12609849, 29087512, 27924024
- Ccna1 (cyclin A1): inferred by curator [TRRUST]; PMID 29087512, 23112860
- Tal1 (T cell acute lymphocytic leukemia 1): chromatin immunoprecipitation assay, inferred by curator [GTRD, TRRUST]; PMID 9786909, 29087512, 27924024, 8058326
- Fcer1g (Fc receptor, IgE, high affinity I, gamma polypeptide): chromatin immunoprecipitation assay, inferred by curator [GTRD, TRRUST]; PMID 27924024, 29087512, 16522818
- Flii (flightless I actin binding protein): chromatin immunoprecipitation assay, inferred by curator [GTRD, TRRUST]; PMID 10523830, 29087512, 27924024, 23813012
- Epb42 (erythrocyte membrane protein band 4.2): chromatin immunoprecipitation assay, inferred by curator [GTRD, ORegAnno, PAZAR, TRRUST]; PMID 16800816, 26578589, 10395794, 18971253, 27924024, 14560005 and 1 more
- Tfdp2 (transcription factor Dp 2): inferred by curator [TRRUST]; PMID 29087512, 24607859
- Spi1 (Spi-1 proto-oncogene): chromatin immunoprecipitation assay, inferred by curator [GTRD, TRRUST]; PMID 19491391, 29087512, 27924024
- Sigmar1 (sigma non-opioid intracellular receptor 1): inferred by curator [TRRUST]; PMID 9425306, 29087512
- Usp17la (ubiquitin specific peptidase 17-like A): inferred by curator [TRRUST]; PMID 29087512, 10524205
- Zfp26 (zinc finger protein 26): inferred by curator [TRRUST]; PMID 29087512, 22235304
- Fli1 (Fli1 proto-oncogene, ETS transcription factor): chromatin immunoprecipitation assay, inferred by curator [GTRD, ORegAnno, PAZAR, TRRUST]; PMID 23813012, 26578589, 10523830, 18971253, 27924024, 29087512
- Cga (glycoprotein hormones, alpha subunit): inferred by curator [TRRUST]; PMID 12193378, 29087512
- Zbtb7a (zinc finger and BTB domain containing 7a): chromatin immunoprecipitation assay, inferred by curator [GTRD, TRRUST]; PMID 19853566, 29087512, 27924024
- Nfe2 (nuclear factor, erythroid derived 2): inferred by curator [TRRUST]; PMID 29087512, 10438528
- Cdc6 (cell division cycle 6): chromatin immunoprecipitation assay, inferred by curator [GTRD, TRRUST]; PMID 22871742, 29087512, 27924024
- Itga2b (integrin alpha 2b): chromatin immunoprecipitation assay, inferred by curator [GTRD, ORegAnno, PAZAR, TRRUST]; PMID 12356738, 26578589, 18971253, 27924024, 29087512
